PMC4136783-pone.0104281.s001.pdf-2-GUCY2D GUCY2D
Homo sapiens, Enrichr library Rummagene kinases

Study: PMC4136783
Set type: gene sets mined from supplementary tables of open-access papers
Resource: https://rummagene.com/

Genes (19):
- HMCN1 (hemicentin 1)
- HTRA1 (HtrA serine peptidase 1)
- IDH3B (isocitrate dehydrogenase (NAD(+)) 3 non-catalytic subunit beta)
- IMPDH1 (inosine monophosphate dehydrogenase 1)
- INPP5E (inositol polyphosphate-5-phosphatase E)
- INVS (inversin)
- IQCB1 (IQ motif containing B1)
- JAG1 (jagged canonical Notch ligand 1)
- KCNJ13 (potassium inwardly rectifying channel subfamily J member 13)
- KCNV2 (potassium voltage-gated channel modifier subfamily V member 2)
- KLHL7 (kelch like family member 7)
- LCA5 (lebercilin LCA5)
- LRAT (lecithin retinol acyltransferase)
- LRP5 (LDL receptor related protein 5)
- MERTK (MER proto-oncogene, tyrosine kinase)
- MFRP (membrane frizzled-related protein)
- MKKS (MKKS centrosomal shuttling protein)
- MTTP (microsomal triglyceride transfer protein)
- MYO7A (myosin VIIA)
